Set: muscle myosin complex
Species: Homo sapiens
Database: Harmonizome dataset GO Cellular Component Annotations 2015
Description: A filament of myosin found in a muscle cell of any type. (Gene Ontology, GO_0005859)
Link: http://amigo.geneontology.org/amigo/term/GO:0005859
Set type: cellular component

Genes (18):
MYBPC3, MYH1, MYH11, MYH13, MYH2, MYH3, MYH4, MYH6, MYH7, MYH8, MYL1, MYL11, MYL3, MYL5, MYL6B, MYL9, MYOM1, TRIM32
